GO term: purine ribonucleoside monophosphate biosynthetic process
Species: Drosophila melanogaster
Database: Gene Ontology annotations
Description: The chemical reactions and pathways resulting in the formation of purine ribonucleoside monophosphate, a compound consisting of a purine base linked to a ribose sugar esterified with phosphate on the sugar.
Identifier: GO:0009168
Synonyms: purine ribonucleoside monophosphate anabolism; purine ribonucleoside monophosphate biosynthesis; purine ribonucleoside monophosphate formation; purine ribonucleoside monophosphate synthesis
Parent terms: is a purine nucleoside monophosphate biosynthetic process; is a ribonucleoside monophosphate biosynthetic process; is a purine ribonucleoside monophosphate metabolic process
Child terms with annotated genes: AMP biosynthetic process (8); GMP biosynthetic process (2); IMP biosynthetic process (8)
Aspect: biological process
Evidence codes: IEA electronic annotation

Genes annotated directly (2):
- Adsl (Adenylosuccinate lyase): involved in, IEA
- AMPdeam (AMP deaminase): involved in, IEA

Further genes annotated to more specific terms (15):
Adk1, Adk2, Adk3, Adss, Aprt, bur, CG11089, CG13474, Datp, Gart, Paics, Pfas, Prat, Prat2, ras
